# hepatocyte growth factor receptor activity (GO:0005008)

Organism: Mus musculus
Source: miEAA, GO Annotations indirect mature

microRNAs (6):
mmu-miR-1199-5p, mmu-miR-148a-3p, mmu-miR-340-5p, mmu-miR-34b-5p, mmu-miR-539-5p, mmu-miR-706
